# Culmen

Organism: Mus musculus
Source: Enrichr library Allen Brain Atlas
Set type: genes expressed above or below the brain average in a brain structure
Resource: http://www.brain-map.org/

Up-regulated or higher (301):
Dkk4, Cep72, Pkd2l2, Mtus1, Phc2, Gjd4, Tcp11x2, Grm4, Mybpc1, Ntn1, Acot2, Nexn, Kcna6, Fam107b, Kcnt1, Ccdc28b, Ints11, Abcd3, Pde5a, Opn3, Pkp3, ZNF799, Ablim1, Pcbp4, Alpk2,
Vim, Mex3c, C3ORF58, Elovl2, Metrn, Hydin, Rag2, Cbln1, LOC100507656, Selenom, Hopx, Pals2, Kitl, Gng13, Lhpp, Stk17b, Arhgap5, Cbll1, Slc1a6, Trpc3, Mpzl1, Itga3, Ptprr, ZNF616, Pdp2,
Pitpnm1, Pxk, Cdc42ep4, Appl2, Max, Nkain4, Zfpm2, Unc13d, Mybpc3, Homer3, Hipk2, Rora, Dipk1c, C1ORF21, Lrig1, Prag1, Pax3, Tjp2, Slc25a18, Chn2, Psd2, Cnksr3, Rcor2, Chst8, Far2,
Aph1b, Heatr5a, Pcp2, Chd7, Kit, Lfng, Tmem41a, Git2, Ptprc, Cbln3, Rab43, Als2, Cep120, Rnh1, Cdkn1b, B3gnt5, Gprc5c, Ebf1, Hsd11b1, CYP4F12, Dao, Syne1, Ptpn13, Myorg, Gab2,
Prdm16, Lrrk1, Casq1, Snrk, Rps6ka1, Rprd1b, Slc66a2, Calhm2, Pogk, Pi16, Hcn4, ZNF175, Slc22a4, Pcgf2, Btg1, Lgr4, Dck, Pcdhgc3, KIAA1377, Itpripl2, Slc35e4, Card6, Pcsk6, Crtam, Col18a1,
Grm1, Zfp219, Impdh1, Iglon5, Slc20a2, Gpr180, Slc4a4, Gpr37l1, Reln, Hif3a, Kcnk1, Tspan11, Tmem204, Kcnc1, Tril, Pcdhga2, Pex13, Tmem47, MRGPRX4, Hdac8, Zic4, St3gal2, Cadm3, Smad5, Gpr63,
Foxp4, Neurod1, Cyth3, Dap, Odf2, Lingo3, Lrp8, Galnt13, Gria4, Kcnk10, Hes3, Pepd, Dnm3, Dusp10, Hunk, Acsbg1, Mmp25, Pdcl, Gipc2, Asph, Lhx1, Hbegf, Fam117a, Svil, Stap2,
Fam107a, Hmmr, Rfx4, Nwd1, Fgf7, Mpeg1, Cep76, Dusp5, Kcnn3, Them4, Cherp, Nhlrc3, Zic2, Grid2, Uap1l1, Pax6, Cep295nl, Cdh15, Lrch1, Hk2, Ltbp2, Gdf10, Ly75, Dnajc3, Ppp6r2,
Prss57, Tfcp2l1, Rims2, Tnc, Colec10, Strn3, Rgl3, Tbx3, Tst, Ptch1, Hepacam, Slc35d1, Map3k14, Efhb, Npas3, Spry3, Ttll5, Slc9a5, Atp2a3, Casq2, Fem1c, Astn2, B3galnt2, Gtpbp10, Smarcd2,
Catsper1, Phactr4, Lcat, Ptprz1, Coro2b, Zic1, Lgi4, Bcar1, Kcnip1, Dpf3, Timp4, Ro60, Wiz, Gli1, Aff1, Chml, CCL3L3, Itgb1bp1, Zbtb44, A2m, Tmem109, Cntln, Cnr1, Ptpn22, Prex2,
Ildr1, Nek2, Erc1, Slc9a3, Wfdc5, Tfap2e, Adgrg6, Tmem89, Zbtb46, Actl7b, Zfp687, Il16, Dgkd, Arhgap31, Mmp24, Pappa2, Slc35c1, Tex261, Htr1b, Rnf111, Fgd3, Foxk2, Wnt3, Rdh11, G6pdx,
Creg1, Nat8b-ps, Inpp5e, Cdc42bpa, Paqr6, Mcc, Snrnp200, Slc41a3, Polr3k, Arap1, Tacr2, Icmt, Ptprm, Plxdc1, Plekho2, Krt27, Mrpl9, Lypd4, Grin2c, Prkg1, Sned1, Specc1, Rnf19b, Exph5, En2,
Fam78b

Down-regulated or lower (300):
Ache, Actl6b, Adck1, Adck5, Aff3, Agpat4, Amfr, Angel2, Ankrd10, Ankrd46, Ap2m1, Apc, Aplp1, Arf5, Arhgdia, Arhgdig, Arl6ip1, Arpc1a, Aspdh, Asphd2, Atg16l2, Atl1, Atp8b2, Bag2, Bbox1,
Bcl2l2, Begain, Bend5, Bmpr2, Bscl2, Btrc, C21ORF59, Cab39l, Cacna1b, Capn7, Carmil3, Caskin2, Cbr1, Ccdc81, Cd1d1, Cd200, Cdh8, Cdk9, Cdkn2c, Cdo1, Chga, Chrm3, Clcf1, Clta, Cmas,
Cntn1, Cog2, Coro1c, Coro2a, Cox4i1, Cox7a2, Cox7a2l, Crtac1, Csmd3, Csnk1e, Csnk1g2, Cspg5, Cstf2, Ctnnbip1, Cyp51, Dbnl, Ddhd1, Ddx39a, Dhx30, Dkk3, Dap3, Dnajc13, Dnajc21, Dnajc8, Drc3,
Dusp26, Dynll1, Eeig1, Eid3, Eif3i, Eipr1, Eml2, Enah, Entpd6, Ephb6, Erbb4, Erh, Erlin1, Evi2b, Evl, Exosc2, F8, Fabp3, Fabp5, Fads3, FAM127C, Fam98c, Far1, Fbxl2, Fbxw2,
Fdft1, Fdps, Flot2, Fscn1, Fto, Ftsj3, Gabra3, Gabrb1, Gabrg3, Galns, Galntl6, Get3, Gga2, Gmfb, Gnb2, Gng11, Gng2, Gpc1, Hdac3, Hectd2, Herc2, Hk1, HMP19, Homer2, Hook2,
Hprt1, Hsd17b13, Hsp90ab1, Htr2a, Ids, Inpp5f, Iscu, Itga10, Kcnt2, Kcnv2, Kdm4b, KIAA0895, KIAA1024L, Kif1a, Klhdc8a, Klhl21, Lancl2, Lime1, Lmna, Lrp3, Lta4h, Marcksl1, Mcrip2, Megf8, Memo1,
Mest, Mfsd6, Mmachc, Mns1, Pfn2, Mrps5, Msl1, Mtif2, Mybbp1a, Mycbp2, Myh11, Myl6, N4bp2l1, N4bp2l2, Naca, Ncs1, Ndufb9, Necab2, Nfx1, Nipal3, Noc3l, Nol12, Nol3, Nrp2, Nrsn1,
Nsfl1c, Nsun2, Ntpcr, Nudc, Nxf1, Olfm2, Oscp1, Pafah1b2, Pak3, Pam, Pcdh11x, Pcdha7, Pcsk1n, Pcyox1, Pde4a, Pdlim7, Pgrmc1, Phka2, Pip4k2a, Pld3, Pllp, Ppfia3, Ppp2cb, Prickle2, Prkar1b,
Prmt1, Psma7, Rab27b, Rab9, Rabepk, Ralyl, Rbm6, Rcan2, Reep5, Resp18, Rexo2, Rgs11, Rgs4, Rhob, Rimbp2, Robo1, Rpl23, Rpl27a, Rpl35a, Rpl37a, Rpl5, Rpl6, Rpl7a, Rpl8, Rps15,
Rps16, Rps19, Rps21, Rps23, Rps24, Rps25, Rps28, Rps6ka4, Rps7, Rtn3, S100pbp, Scarb2, Sec61a2, Sema5a, Sgsm1, Shoc2, Slc1a1, Slc22a17, Slc25a11, Slc25a12, Slc6a7, Smurf1, Snapc1, Snca, Sod1,
Add1, Ssbp4, Ssh3, Stard3nl, Stmn1, Stxbp6, Swi5, Syn1, Syngr3, Tbc1d14, Tcea2, Tceal6, Tceal9, Tdrd7, Terf1, Tfcp2, Thap4, Thoc3, Tmem179, Tor1aip1, Tor1aip2, Trappc6b, Trex1, Tro, Trpc4ap,
Tsc22d1, Tsen34, Ttc3, Tuba1b, Tubb2a, Tubg2, Txndc5, Uchl1, Uckl1, Urgcp, Usp11, Vgf, Vill, Vps11, Vsnl1, Vwa5b2, Wdr1, Wdr47, Wsb1, Ylpm1, Ywhab, Zdbf2, Zdhhc20, Zfp366, Zfp410
